GO term: alpha-1,4-glucan glucosyltransferase (ADP-glucose donor) activity
Species: Arabidopsis thaliana
Database: Gene Ontology annotations
Description: Catalysis of the reaction: [(1->4)-alpha-D-glucosyl](n) + ADP-alpha-D-glucose = [(1->4)-alpha-D-glucosyl](n+1) + ADP + H+.
Identifier: GO:0009011
Synonyms: adenosine diphosphate glucose-starch glucosyltransferase activity; adenosine diphosphoglucose-starch glucosyltransferase activity; ADP-glucose transglucosylase activity; ADP-glucose:1,4-alpha-D-glucan 4-alpha-D-glucosyltransferase activity; ADPG starch synthetase activity; ADPG-starch glucosyltransferase activity
Parent terms: is a alpha-1,4-glucan glucosyltransferase (NDP-glucose donor) activity
Aspect: molecular function
Evidence codes: EXP inferred from experiment; IBA biological aspect of ancestor; IDA direct assay; IEA electronic annotation; IMP mutant phenotype; TAS traceable author statement

Genes annotated directly (6):
- SS2: enables, IMP PMID:18811962; IEA; IBA
- GBSS1 (UDP-Glycosyltransferase superfamily protein): enables, IDA PMID:31694903; IBA
- SS1 (Glycogen/starch synthases, ADP-glucose type): enables, IDA PMID:16045475; IEA; IBA
- SS4 (starch synthase 4): enables, EXP PMID:19666739; IMP PMID:29133376; EXP PMID:30123236; IEA; 1 more
- AT5G65685 (UDP-Glycosyltransferase superfamily protein): enables, TAS PMID:16098110; IEA; IBA
- SS3: enables, IMP PMID:15908598; IEA; IBA
